epithelial tube branching involved in lung morphogenesis (GO:0060441)
Homo sapiens, miEAA, GO Annotations indirect mature

microRNAs (9):
hsa-let-7i-5p, hsa-miR-1244, hsa-miR-5697, hsa-miR-6814-5p, hsa-miR-203a-3p, hsa-miR-6778-3p, hsa-miR-4703-3p, hsa-miR-150-5p, hsa-let-7f-5p
